dihydrofolate reductase activity
Sus scrofa, Gene Ontology annotations

Catalysis of the reaction: 5,6,7,8-tetrahydrofolate + NADP+ = 7,8-dihydrofolate + NADPH + H+.

Identifier: GO:0004146
Synonyms: dihydrofolate reduction
Parent terms: is a oxidoreductase activity, acting on the CH-NH group of donors, NAD or NADP as acceptor
Aspect: molecular function
Evidence codes: IBA biological aspect of ancestor; IEA electronic annotation; ISS sequence or structural similarity

Genes annotated directly (1):
- DHFR (dihydrofolate reductase): enables, IEA; IBA; ISS
